Organism: Homo sapiens
Source: RegNetwork

Targets (9):
ADORA2A, CDKN2A, CXCL5, GAST, IRS2, MMP3, ODC1, SOX18, VIM

Regulator: ZNF148 (zinc finger protein 148)
